positive regulation of protein catabolic process in the vacuole
Homo sapiens, miEAA, miRPathDB GO Biological process mature

microRNAs (1):
- hsa-miR-132-3p
